# PMC10311050-mmc2.pdf-43-PHOX2B PHOX2B

Organism: Homo sapiens
Source: Enrichr library Rummagene transcription factors
Set type: gene sets mined from supplementary tables of open-access papers
Resource: https://rummagene.com/

Genes (86):
- NOL4L (nucleolar protein 4 like)
- NBAS (NBAS subunit of NRZ tethering complex)
- GNAS (GNAS complex locus)
- TFAP2B (transcription factor AP-2 beta)
- CHGA (chromogranin A)
- CDC42EP4 (CDC42 effector protein 4)
- RBMS3 (RNA binding motif single stranded interacting protein 3)
- CISD3 (CDGSH iron sulfur domain 3)
- ASPSCR1 (ASPSCR1 tether for SLC2A4, UBX domain containing)
- INPPL1 (inositol polyphosphate phosphatase like 1)
- DMRTB1 (DMRT like family B with proline rich C-terminal 1)
- RHOU (ras homolog family member U)
- ZBTB38 (zinc finger and BTB domain containing 38)
- MYT1L (myelin transcription factor 1 like)
- KCNQ2 (potassium voltage-gated channel subfamily Q member 2)
- KANSL1 (KAT8 regulatory NSL complex subunit 1)
- NR1D1 (nuclear receptor subfamily 1 group D member 1)
- MAPK8IP1 (mitogen-activated protein kinase 8 interacting protein 1)
- MED27 (mediator complex subunit 27)
- ACTN1 (actinin alpha 1)
- OTULINL (OTU deubiquitinase with linear linkage specificity like)
- SKIDA1 (SKI/DACH domain containing 1)
- SAMD14 (sterile alpha motif domain containing 14)
- CDC42SE1 (CDC42 small effector 1)
- LMO1 (LIM domain only 1)
- TEAD1 (TEA domain transcription factor 1)
- ARL4D (ARF like GTPase 4D)
- HSP90AB3P (heat shock protein 90 alpha family class B member 3, pseudogene)
- APOLD1 (apolipoprotein L domain containing 1)
- CHRNB4 (cholinergic receptor nicotinic beta 4 subunit)
- ATP1A3 (ATPase Na+/K+ transporting subunit alpha 3)
- MAP7 (microtubule associated protein 7)
- CXXC5 (CXXC finger protein 5)
- ACVRL1 (activin A receptor like type 1)
- PIK3R1 (phosphoinositide-3-kinase regulatory subunit 1)
- DDIT4 (DNA damage inducible transcript 4)
- NCOR2 (nuclear receptor corepressor 2)
- RFTN1 (raftlin, lipid raft linker 1)
- CCND1 (cyclin D1)
- AP1G2 (adaptor related protein complex 1 subunit gamma 2)
- GALNT6 (polypeptide N-acetylgalactosaminyltransferase 6)
- TOB1 (transducer of ERBB2, 1)
- HEXIM1 (HEXIM P-TEFb complex subunit 1)
- CHD2 (chromodomain helicase DNA binding protein 2)
- DCLK1 (doublecortin like kinase 1)
- DPAGT1 (dolichyl-phosphate N-acetylglucosaminephosphotransferase 1)
- MCC (MCC regulator of Wnt signaling pathway)
- TWIST1 (twist family bHLH transcription factor 1)
- UNC5A (unc-5 netrin receptor A)
- ITPR1 (inositol 1,4,5-trisphosphate receptor type 1)
- ELAVL4 (ELAV like RNA binding protein 4)
- CTBP2 (C-terminal binding protein 2)
- KIF21A (kinesin family member 21A)
- POPDC2 (popeye domain cAMP effector 2)
- MAZ (MYC associated zinc finger protein)
- CELF3 (CUGBP Elav-like family member 3)
- PROX1 (prospero homeobox 1)
- CADM1 (cell adhesion molecule 1)
- PCDH1 (protocadherin 1)
- CREB3L4 (cAMP responsive element binding protein 3 like 4)
- ALDH1B1 (aldehyde dehydrogenase 1 family member B1)
- ARHGAP23 (Rho GTPase activating protein 23)
- PSMB5 (proteasome 20S subunit beta 5)
- CCDC85C (coiled-coil domain containing 85C)
- GBA1 (glucosylceramidase beta 1)
- MYRF (myelin regulatory factor)
- SH2D6 (SH2 domain containing 6)
- LMNA (lamin A/C)
- ARHGEF2 (Rho/Rac guanine nucleotide exchange factor 2)
- EYA1 (EYA transcriptional coactivator and phosphatase 1)
- IGSF9B (immunoglobulin superfamily member 9B)
- NSG2 (neuronal vesicle trafficking associated 2)
- KRT19 (keratin 19)
- NPRL2 (NPR2 like, GATOR1 complex subunit)
- HSP90AB1 (heat shock protein 90 alpha family class B member 1)
- TTC8 (tetratricopeptide repeat domain 8)
- MFAP4 (microfibril associated protein 4)
- SSBP2 (single stranded DNA binding protein 2)
- GPR137 (G protein-coupled receptor 137)
- NRP2 (neuropilin 2)
- CCDC167 (coiled-coil domain containing 167)
- KLF7 (KLF transcription factor 7)
- RPH3A (rabphilin 3A)
- PCDHAC2 (protocadherin alpha subfamily C, 2)
- TUBB2B (tubulin beta 2B class IIb)
- TRIM7 (tripartite motif containing 7)

Study: PMC10311050
